Disease: immunodeficiency 131
Species: Xenopus laevis
Database: Alliance of Genome Resources disease annotations
Description: A primary immunodeficiency disease that is characterized by low IgM, IgG, and IgA serum levels, low plasma cell counts, abnormal T-cell subsets, and early graying of hair that has material basis in heterozygous or homozygous mutation in the IRF4 gene on chromosome 6p25.
Identifier: DOID:0061125
Synonyms: IMD131
Parent terms: is a autosomal dominant disease; is a primary immunodeficiency disease; is a lung disease
Evidence codes: IEA electronic annotation

Associated genes (2):
- irf4.L (interferon regulatory factor 4 L homeolog): implicated via orthology, IEA based on IRF4 (Hsa)
- irf4.S (interferon regulatory factor 4 S homeolog): implicated via orthology, IEA based on IRF4 (Hsa)
